Organism: Rattus norvegicus
Source: miEAA, GO Annotations indirect mature

microRNAs (1):
rno-miR-338-3p

microRNA set: regulation of lipid biosynthetic process (GO:0046890)
